Set: WP_THYROID_STIMULATING_HORMONE_TSH_SIGNALING
Species: Homo sapiens
Database: MSigDB 2026.2.Hs, WikiPathways
Description: Thyroid stimulating hormone TSH signaling
Exact source: WP2032

Members (58):
- ADCY2 (adenylate cyclase 2)
- ADCY3 (adenylate cyclase 3)
- AKT1 (AKT serine/threonine kinase 1)
- APEX1 (apurinic/apyrimidinic endodeoxyribonuclease 1)
- BRAF (B-Raf proto-oncogene, serine/threonine kinase)
- CCND3 (cyclin D3)
- CCNE1 (cyclin E1)
- CDK2 (cyclin dependent kinase 2)
- CDK4 (cyclin dependent kinase 4)
- CDKN1B (cyclin dependent kinase inhibitor 1B)
- CGA (glycoprotein hormones, alpha polypeptide)
- CREB1 (cAMP responsive element binding protein 1)
- GNA12 (G protein subunit alpha 12)
- GNA13 (G protein subunit alpha 13)
- GNAI1 (G protein subunit alpha i1)
- GNAI2 (G protein subunit alpha i2)
- GNAI3 (G protein subunit alpha i3)
- GNAO1 (G protein subunit alpha o1)
- GNAQ (G protein subunit alpha q)
- GNAS (GNAS complex locus)
- GNB1 (G protein subunit beta 1)
- GNG2 (G protein subunit gamma 2)
- HRAS (HRas proto-oncogene, GTPase)
- IGF1R (insulin like growth factor 1 receptor)
- JAK1 (Janus kinase 1)
- JAK2 (Janus kinase 2)
- KCNIP3 (potassium voltage-gated channel interacting protein 3)
- MAP2K1 (mitogen-activated protein kinase kinase 1)
- MAP2K3 (mitogen-activated protein kinase kinase 3)
- MAP2K6 (mitogen-activated protein kinase kinase 6)
- MAPK1 (mitogen-activated protein kinase 1)
- MAPK14 (mitogen-activated protein kinase 14)
- MAPK3 (mitogen-activated protein kinase 3)
- MTOR (mechanistic target of rapamycin kinase)
- MYL12B (myosin light chain 12B)
- PDE4D (phosphodiesterase 4D)
- PDPK1 (3-phosphoinositide dependent protein kinase 1)
- PIK3CA (phosphatidylinositol-4,5-bisphosphate 3-kinase catalytic subunit alpha)
- PIK3R1 (phosphoinositide-3-kinase regulatory subunit 1)
- PIK3R2 (phosphoinositide-3-kinase regulatory subunit 2)
- PLCB1 (phospholipase C beta 1)
- PLD1 (phospholipase D1)
- RAF1 (Raf-1 proto-oncogene, serine/threonine kinase)
- RALGDS (ral guanine nucleotide dissociation stimulator)
- RAP1A (RAP1A, member of RAS oncogene family)
- RAP1B (RAP1B, member of RAS oncogene family)
- RAP1GAP (RAP1 GTPase activating protein)
- RB1 (RB transcriptional corepressor 1)
- RBL2 (RB transcriptional corepressor like 2)
- RPS6 (ribosomal protein S6)
- RPS6KA1 (ribosomal protein S6 kinase A1)
- RPS6KB1 (ribosomal protein S6 kinase B1)
- SCRIB (scribble planar cell polarity protein)
- SRC (SRC proto-oncogene, non-receptor tyrosine kinase)
- STAT1 (signal transducer and activator of transcription 1)
- STAT3 (signal transducer and activator of transcription 3)
- TSHB (thyroid stimulating hormone subunit beta)
- TSHR (thyroid stimulating hormone receptor)
